Phenotype: resistance to chemicals: increased (4,7-diphenyl-1,10-phenanthroline 4',4''-disulfonate)
Species: Candida albicans SC5314
Database: Candida Genome Database phenotype annotations
Parent terms: is a resistance to chemicals: increased

Genes whose perturbation gives this phenotype (1):
- IRF1: overexpression, homozygous diploid, classical genetics PMID:36004328
